# sclerosing cholangitis

Organism: Homo sapiens
Source: DISEASES (Jensen lab), experiments channel; confidence from 1 to 5

Chronic inflammatory disease of the BILIARY TRACT. It is characterized by fibrosis and hardening of the intrahepatic and extrahepatic biliary ductal systems leading to bile duct strictures, CHOLESTASIS, and eventual BILIARY CIRRHOSIS.

Genes annotated directly: confidence 1, TIGA (41):
ACOXL ALG9 ANKMY1 AQP12A AQP12B ATP6V1F BACH2 BRWD1 CAPN10 CD28 DUSP28 ENDOU FLNC GPR35 HDAC7 HLA-DRB5 IL15RA IL2 IL21 IL2RA INPP5A IRF5 KCP KIAA1671 KIF1A
LHFPL7 MAP3K7 NKX6-2 PFKFB3 PIWIL3 PPP2R1B PSMG1 RAPGEF3 RBM17 RNPEPL1 SGSM1 SIK2 SLC48A1 SPMIP1 TCF4 TNPO3

Genes annotated directly: confidence 2, TIGA (93):
HLA-DQB2, TCF19, GNG8, HES5, CD226, GMPPB, HLA-DRB1, KCNK4, SKIC2, BSN, HLA-DQA1, LTB, TMPRSS3, C6orf15, PSORS1C2, POU5F1, NCR3, C4A, GPR137, BAD, PPP1R14B, MST1, HLA-DMB, ATXN2, ATP6V1G2,
TRMT112, BCL2L11, PANK4, LST1, UBASH3A, FKBP2, CYP21A2, RNF123, PRDX5, C4B, DACT3, MICB, DXO, TNXB, IP6K1, CCHCR1, TNF, HLA-DOA, NFKBIL1, C2, CCDC88B, CLEC16A, HLA-B, RPS6KA4, PLCH2,
DDX39B, CALM3, AMIGO3, LTA, DOK6, BRD2, TTC34, TFF2, PHETA1, APEH, PLCB3, CFB, PRKD2, PTGIR, SLC37A1, PSORS1C1, HLA-DMA, FKRP, CUX2, HLA-DPA1, HLA-DQA2, SLC1A5, MUC22, STRN4, SH2B3,
EHMT2, CATSPERZ, MCCD1, FOXP1, TFF1, TNFRSF14, RTTN, HLA-C, WHR1, NEU1, HLA-DPB1, NELFE, MMEL1, PRXL2B, ZBTB12, ESRRA, RSPH1, SLC44A4

Identifier: DOID:14268
Synonyms: fibrosing cholangitis; ISOLATED NEONATAL SCLEROSING CHOLANGITIS; Sclerosing Cholangiitides; Sclerosing Cholangiitis; Sclerosing Cholangitides
Parent terms: is a cholangitis
